Organism: Homo sapiens
Source: Gene Ontology annotations
Aspect: molecular function
Evidence codes: EXP inferred from experiment; IBA biological aspect of ancestor; IDA direct assay; IEA electronic annotation

Genes annotated directly (2):
- TYR: enables, IDA PMID:11092760; EXP PMID:28661582; IEA; IBA
- TYRP1: enables, IDA PMID:21291857; IBA

GO term: tyrosinase activity
Catalysis of the reaction: L-tyrosine + O2 = L-DOPAquinone + H2O. This reaction can use both monophenols (such as tyrosine) and catechols (o-diphenols) as substrates.
Identifier: GO:0004503
Synonyms: L-tyrosine monooxygenase activity; monophenol monooxygenase activity; monophenol oxygenase
Parent terms: is a oxidoreductase activity, acting on paired donors, with incorporation or reduction of molecular oxygen, another compound as one donor, and incorporation of one atom of oxygen
